Organism: Homo sapiens
Source: ChEA3 tissue library, lymphatic
Content: genes co-expressed with the factor in samples of this tissue

Co-expressed genes (300):
ZNF606, ZNF793, ZNF440, QTRT2, ZNF714, ZNF826P, DTD2, ZNF321P, ZNF737, GPALPP1, ZNF610, MPV17L, VHL, ZNF397, CBR4, ZNF439, CTD-2245F17.3, TMEM192, ZNF546, ZNG1A, ZNF738, ZNF726, PEX26, ZNF542P, TCEANC2,
RPP14, SLC60A2, ZSCAN30, RUNDC1, ZNF528, RNFT2, ZNF682, ZNF616, ZNF544, ZNF329, L2HGDH, SLC9A7, ZNF660, ZNF493, UBE3A, ZNF559-ZNF177, BCL11A, TASL, ESCO1, CYB5R5, EPM2AIP1, XKR9, MED28, NIBAN3, LRRC58,
SUDS3, CDC40, ACBD7, DCAF16, MFN1, ZNF527, RSKR, BDP1, ZNF418, PFN1P2, TMA16, GPR160, NAA25, KRABD5, ZNF678, CXADRP3, ARL17B, WDR17, AFF3, ZNF253, ZNF585B, ZNF268, ICE2, ZNF674, FCF1,
ZNF827, ZNF814, ZFP14, RP11-1264N5.1, AACSP1, DMXL1, ZNF396, UBXN7, MRPL42, APPL1, SLC35E3, ZNF566, DOP1B, LYRM7, ZNF621, BOD1L1, IARS2P1, AC074141.3, DQX1, PPM1K, DBT, C17orf75, ZNF780B, CFAP418, MTMR4,
POLR1G, ERBIN, KRR1, CTD-2331H12.5, PLA2G2C, LMX1B, GMEB1, ZNF33B, FOXL2NB, ZNF121, RPL32P3, ZNF680, ZNF8, ZNF141, PGBD2, ZNF875, ZNF626, FAM120C, ZNF43, GATD1, SMIM11, PHACTR1, KLC3, CSPG4P12, C2orf81,
SERF1A, SPATA17, RP11-379K17.9, DHFR2, NANOG, NEDD4L, TLR7, ATRX, KLHL6, TRIM72, ZNF260, RP11-111M22.2, ZNF585A, SFXN2, HIVEP3, C8orf44, XPNPEP3, ZNF506, CLPX, SCAF11, PTCD2, QRSL1, ZNF708, MCM8, YWHAQP5,
SLX4IP, CTC-281F24.3, TCTN1, ZNF790, FBXO22, ZNF776, CFAP97D1, GPATCH2, PDE6A, ZNF788P, RP11-124L9.2, ZNF233, FBXW12, RP5-1198O20.5, EXPH5, ZSCAN29, POU2F2, ESR2, THOC2, GTF2H2, PAX5, RPAIN, ZNF100, NEMF, ZNF587,
NSD1, SAG, ZNF573, PARD6B, LRRC37A2, HNRNPA1P54, CLECL1, PCDHGA8, ZNF860, CD180, DDX6, XRCC2, SENP2, RP11-356M20.1, NPAP1, FAM221A, CCDC122, CCDC144BP, ARHGAP42P4, ZNF285, CMB9-22P13.1, RP11-132J14.3, FAM151B, DRC9, MAPKAPK5,
ALG10B, ZNF445, CACNG8, ZNF791, PTGR2, ZNF844, PUS7L, RELCH, FRRS1L, ZNF879, AC090945.1, TAF4B, RP11-307A17.2, RP3-521E19.3, WDR12, STRBP, CFAP69, GABPB2, PBRM1, FAABTP, ZC3H8, ORC4, PAAF1, NGLY1, LRCH3,
KB-1980E6.2, ANKRD62, BTAF1, MYLK3, METTL2B, SANBR, ZNF107, MRPS17P1, NWD1, RP11-454F8.2, METTL8, ZNF480, ZNF525, ZNF562, ZNF766, ZNF623, ZNF774, PPP5D1P, TRNT1, SPINK9, KIF6, YES1P1, ZNF66, ZNF148, AKAP9,
ZNF37A, ZNF556, WDR93, PCDHA10, DSCR8, LRRC34, ZFP30, CTD-3193K9.1, IGKV1D-12, CDC42EP3P1, FRMPD1, KCNV1, ZNF594, ANKRD16, AGO3, SYK, POU2AF1, PCDHA9, CD37, CHML, MARCHF1, SLC5A10, RNF169, ZNF254, GSTCD,
BICD1, SLC25A21, ZNF675, SETDB2, RP1-315G1.1, TMEM266, ZBTB37, HTN3, INTS2, ZFP62, HYKK, SMG1, ASB14, EPPIN, AC005281.1, GS1-124K5.2, AP003068.18, PDE12, GTF2H2C, USP9Y, SNRNP48, RSBN1L, CDKL5, SCO1, PCDHB1

Transcription factor: ZNF320 (zinc finger protein 320)
